Organism: Homo sapiens
Source: Enrichr library ENCODE TF ChIP-seq 2015
Set type: target genes near binding peaks of a transcription factor in ChIP experiments
Resource: http://genome.ucsc.edu/ENCODE/downloads.html

Genes (2000):
LRRC58, TBCD, CNTROB, SNORA3A, AAAS, SLC25A27, GATC, UBE2F-SCLY, BRMS1, PALS2, ZNF569, LINC01446, LRRC24, SELENOO, MAPK8IP1, RNF141, LRRC27, MRPS12, LOC100131496, TAMM41, SMAD4, UBE2E3, PITRM1, RWDD1, EIF2B1,
NUP85, RCSD1, ZNF230, CDIN1, ZFP1, E2F2, TMEM230, DEPDC7, EARS2, POLR3K, LOC388906, MIR93, SEPSECS, POM121, SERHL2, LOC729668, FLCN, FHOD1, DDX46, PLGRKT, UFSP2, SPAG16, ERCC5, SBF2, AKAP17A,
PDIA5, PIH1D1, SMAP1, PER1, TECR, PLEKHF2, TIMM17A, C8orf76, GZMM, RASA1, CCDC169-SOHLH2, SUPT4H1, ERP44, SCARB2, DICER1-AS1, MIR4292, SNHG5, THAP8, OSBPL8, LOC100289561, MIR639, EMG1, MAP2K7, TRAF4, JAKMIP1,
GINS2, SLC30A5, SPRED1, ABHD3, NEMP2, TCERG1, TAF12, MAML2, ZNF850, EIF2AK2, CCDC148, ZNF626, SOCS3, LOC100272228, TEF, ARHGAP5-AS1, ENO4, NDUFA11, EID2, NFU1, FASTKD5, PLEKHH3, ATP5F1E, PIGA, ZBTB44,
RPA1, ACYP1, CAND2, ANKRD34A, MIR1281, FLJ37035, DPH6, COPS7B, OGG1, TASP1, RFT1, BBLN, ADCY10, PQBP1, LOC100134868, ZNF878, ARPC1A, TIFA, ZNF563, C22orf15, DDX39A, POLH, EXO1, EGFL7, NXPE3,
PFDN4, TXLNA, NSMCE4A, CDK5RAP3, EXOC4, MRPS27, APEH, MAML1, ZNF599, TMOD3, ID2, CCP110, OAF, POMT1, RRS1, C8orf82, DDX23, SPEN-AS1, NPHP1, LHX4, CCDC117, ZNF324, WDPCP, CCDC191, LOC100271836,
LOC440288, PHOSPHO2, HYOU1, DPP7, SND1, DDX17, USP5, GDPGP1, MIAT, VAPA, COX4I1, COX11, MAP3K7, TENT5C, SLC30A7, MRPL38, ZNF746, MCAT, CKB, DNAAF3, XAB2, FLNB, TPT1, AKR1A1, UNC119,
STX7, FAM91A1, SRP68, ATP5F1B, TAF6L, SPDYC, NUP93, ZNF44, GCH1, CWF19L1, ASCC3, GPD1L, LCLAT1, ASAH2B, UBE2B, GP6, NSMCE2, GUSBP1, EXOC1, GPC5, ZNF136, RAD51D, SSX2IP, TRIP4, ZNF436,
RNF113A, IL6ST, PTRH2, ZSCAN32, RGS16, SDHAF1, ZNF83, PARP14, FBXO38, ARHGEF18, FKBP4, SSR3, PAXBP1, PIWIL4, ZSCAN21, SERPINB1, MIGA1, IQCH, DYNC1LI1, VAC14, TIMM29, ZFAT, NUDT18, NANP, KLHL25,
GUSB, MCRS1, PLD2, PURA, CALU, MRPS21, MRPL9, CSTF3, TCTA, SEC11C, SLIRP, MIR1307, RBM12, CEND1, MSH2, ZSCAN12, LOC100134713, APPL1, PRKCSH, UBAC1, NRBF2, MR1, LMAN1, HDDC3, POLE4,
CCDC174, UBE2Z, LRRC14, STAT1, LRP11, CCDC150, PLIN2, NPY1R, ATF7, TMEM97, NSMAF, SIL1, NUTF2, TIMM10B, ZNF253, DNAJC24, DPH5, SMIM26, BBIP1, SERPINC1, BCLAF1, MTCH1, RAPGEF6, BPGM, DNTTIP1,
EXOSC4, GPBP1, BSG, MBD2, METTL5, LRIG2, EFCAB7, WFDC3, SDF4, LSM7, BMI1, MRPL17, TXNDC2, LINC01530, KBTBD7, ZNF79, BUB3, PARP16, C6orf89, GID4, ZNF354B, CDCA4, GALM, CEBPG, LOC100133091,
MMACHC, KLF10, RMI2, HLF, FAM120B, ZNF815P, TMOD2, ZNF485, POLR2D, UHRF2, ATP5MJ, PIWIL2, GRHL1, RPAP1, MRPS34, TTC21B, TSPAN12, ZNF614, MOSPD3, RIT1, ZNF566, PMS2, ISOC1, SRP9, MSMO1,
CCDC138, PRR29, RANBP2, RSAD1, POLR2K, SLC38A10, HNRNPUL1, NR4A3, LOC283481, NPHP4, EFNA4, VAT1, PIGL, TEX9, PRPF18, PLEKHH2, SMIM12, PRMT1, COX16, ATP23, TMEM101, MIR3190, WSCD2, CALM1, AP3B1,
UBR2, LOC152217, SMPD2, TCEA1, TMEM179B, PTPDC1, VTRNA2-1, ST3GAL3, ZNF224, ZSWIM1, ATXN1L, RBM11, ZNF572, SLC33A1, CUTA, DNAJC25, CHTF18, UBAP2, CREB3L2, UBOX5, ZBTB33, SF3A1, OXSM, OTUD7B, SAMM50,
KIF5A, BAGE2, TIMMDC1, FDPS, LOC283335, MED9, ZCCHC9, GTF2IRD1, MID1IP1, UBE2T, PDIA6, HOOK2, PAQR8, EIF2S1, HAT1, TCEANC, SPATA13, STK16, MRTFA, UBAP1, UBE2D2, KDM5A, TRIM68, SAYSD1, CCDC86,
DERA, IKZF5, E4F1, FRA10AC1, PEX39, PRPF8, SNAPIN, SMS, CYBC1, MUL1, PRPF39, ZBED8L, MSL3, RPL22L1, HCG18, IKZF3, SEPTIN7P9, RNASET2, NDUFA2, SUV39H1, EPB42, TRAPPC2L, MTMR6, PPARGC1B, DIAPH3,
NRBP1, TUFM, BRWD1, SNX5, ZFPL1, ZDHHC20, LOC100507194, ABCB8, QKI, TERF2, ORMDL1, RPIA, RNF24, NOL6, XYLB, QDPR, TSPYL6, ALG2, RAB18, AURKA, ARMH3, ARFGAP2, KIF11, KDM3B, ANG,
MRPS15, FECH, PEX14, RIDA, KRI1, LOC728613, TPCN2, SLC2A4, CPNE1, MIR4470, GNPTG, EXT2, OSBP, MRPL52, C10orf88, ADAMTS6, PTGR2, GPALPP1, PABIR1, TNFRSF10A, C1orf35, PLCXD1, VPS37B, LOC285441, AMPD2,
SKA3, CHD6, ALG9, ZNF324B, SMC4, TINF2, SSBP1, SCN9A, NECAP2, PHB2, PUS1, CCDC24, SGPL1, MADD, BAG1, KATNBL1, LOC100131434, PAGR1, SRRM3, MAP2K4, FAN1, ZNF280C, CLN6, SCNM1, SF1,
ZNF813, IER2, EP400, RWDD3, ZNF419, TRNAU1AP, SERP1, RNF168, NUDT13, MRPS5, SEPTIN6, DENND1B, TMBIM1, BRF2, NUDT16L2P, PHF21A, CLTA, GTF3C5, LYSMD1, SETD6, USP14, SZT2, MAPK8IP3, PTPMT1, PLIN3,
TTLL4, PARPBP, ZNF611, NCBP2, CCDC7, PDCD4, NOB1, AARS2, SEMA7A, TMED4, GATD3, PPP1R2, LOC441666, GM2A, UBE3D, LOC100506368, TMEM126B, EIF5B, NCBP1, ST7, ZBTB25, HES6, SLC7A5P2, CHMP2B, C19orf73,
EPG5, TACO1, SENP5, STOML2, SGPP1, RBM19, ANAPC1, MED18, TOX4, TMEM44, ARV1, UBE2O, DNAJC18, CLCN5, IK, ANXA6, VTRNA1-3, ZNF467, SNRPF, LMAN2, AASDH, DYNLRB1, DNAJB1, MPDU1, LETM1,
ESD, SNRPB2, KATNIP, ERBB3, STRADA, WDR31, DNAAF11, NAA15, CRACR2A, PRKAA1, TOP3A, TMTC3, CPAP, USP34, RGS9, PILRB, LIPT1, LOC155060, ZNF17, DIPK2A, RFX2, MTCH2, SPEF1, LOC729506, CRLS1,
MYEF2, SCARNA13, WDTC1, HSPE1-MOB4, DEPP1, RNF20, MAGEA12, TMEM129, ARF1, CBLB, MIR3667HG, COMMD9, PNPLA6, CCDC167, EXOSC3, YAF2, THSD1P1, TRIM65, NFS1, SNX19, YBX3, PABPC4, IL11RA, ARMC1, FKBP3,
NUDCD1, RRAGA, LUC7L, RBM4B, MECR, WIPI2, MFAP3, CCDC169, PTBP1, ZNF780A, LOC730091, LOC643339, ARNT, RILP, ATP13A1, ZC3HC1, EDC4, CDKN2C, RPL26, KIAA1586, HEY2, ERI1, SH3GL3, ATIC, RIBC2,
FZD5, ADAR, DEPDC1, KANSL2, HECTD3, UBE2D1, INO80B, CKAP2L, TMUB2, GOT2, ZNF738, TSR3, MRPS18C, SPG21, MIS18A, METTL2B, COX18, EIF2B4, UBL7, DCP1A, SLC50A1, PRR14, REPS1, ARL8B, SCUBE1,
FBXW8, USP46, GNG5, LAMTOR3, MESD, ATP5PD, NGRN, TTC27, TKTL2, ASL, NOL12, EDRF1, KIF24, LNPK, PSMD9, RAD51C, ABAT, SLC35G1, LSM3, OTUD3, RPL36AL, RTL6, MANSC1, MINK1, CTNS,
AZIN2, BRIP1, MIR3193, TPST1, CYB561D2, PIH1D2, TPH2, LOC284385, GPN3, SNRPD3, CFAP210, LOC100506866, CROT, DNAL4, B9D2, TRIM62, HAX1, LOC100288842, RBP5, VPS35L, ULBP3, NPTN, GRPEL1, TRIM59, OGDHL,
POFUT3, C12orf43, DUS1L, CDK12, ANAPC11, KBTBD6, LOC284751, KLHL7, POM121C, CD63, MPP3, PRRC2C, B4GALNT1, TEKT3, IL13RA2, NDUFAB1, OAZ2, ATG10, MED23, UBP1, LOC100128338, WT1-AS, DSTN, ACP2, NKAPD1,
GHRL, PPCDC, KIF20B, TRAPPC8, NTAQ1, ATAD2, NKTR, PAIP2B, ZNF175, COPE, TOR1A, TEKT4P2, TM9SF1, MIR4761, FAM86FP, ST20-MTHFS, SURF4, HAUS3, ESPL1, AEN, AVEN, FADS1, CD47, GATAD1, MEF2B,
CDCA7L, RAB12, VPS26A, TAF15, UBA2, ZFYVE1, UPF2, RASGRP4, ZNF484, UGCG, PACS1, PHAX, ZDHHC16, SS18L2, TYW2, FYCO1, ZNF597, CDADC1, KLF5, PBK, NEURL2, RPS6KB2, LARS2, PSMA3-AS1, ATAD3B,
LOC145783, IMP3, RFK, IRAG1-AS1, FOXN2, F2R, DYM, CILK1, CPD, STK38L, INTS5, LOC643406, MOB3A, DDX24, NCBP3, NAA10, ZFAND1, GINS4, LOC100505676, PFAS, LARS1, HM13, FBF1, RRN3, MED8,
CEP135, ZRSR2, RPL22, RAB3GAP2, TDG, ARFIP2, RTL8B, FBXO34, BAGE5, SLC25A29, RNF121, ANKFY1, SIPA1L3, HECTD4, ZBTB21, ANAPC16, NOP58, KRT19, R3HCC1L, COA5, LOC440925, ITGB1BP1, MIR4453, AP1M1, ATP5ME,
COPZ1, RPTOR, HMGN5, CFAP119, USP22, TCAIM, TMEM126A, RPUSD3, ASB1, POLR2M, MRPL46, MRM2, UBE2D4, LINC00200, LRRCC1, SKIC8, GGH, TRMT10C, CWC27, PDS5A, SLC25A10, GID8, EIF4EBP2, CDK1, NFXL1,
TYW5, CLDND1, C19orf48P, AKAP8L, GALT, SLC9A8, PSMA6, LRRC59, NAT14, SLC4A8, ARMC7, STX3, NSUN6, LRRC8C-DT, PRR13, C17orf75, RCHY1, KLHDC1, NHERF1, IER3, APBA3, CFAP141, UEVLD, SNHG11, ATR,
DHX34, TARDBP, NSUN5, PASD1, OIP5-AS1, H1-10-AS1, BAGE4, NUP210L, PRUNE1, YKT6, ZNF576, YWHAB, WRAP53, SH3BGR, SPC25, TAF10, SECISBP2L, LOC286190, BICRA, GMEB2, KLHL28, KRCC1, WDR25, TFDP2, FAM9A,
VPS8, NAF1, IFT122, FANCD2, ZNF418, WWC2-AS2, TSPAN31, PTGFRN, MAGEB2, GGCT, PPM1K, TRPM7, CENPA, NCOA3, ALDH5A1, PLEKHN1, SLC30A6, C5orf63, MED4, GALNT4, GORAB, BLM, LZTR1, DENND4A, CENATAC,
DGLUCY, SMG7-AS1, IFI30, YBX1, LOC100630923, ARFGAP1, BIN3, H2BC7, GTF2A2, COPS6, C3AR1, TMC7, ZNF76, RNF130, SELENOK, GMFB, PRELID3A, ZNF774, FBXW11, STAG3L4, IMPACT, ZBTB3, MRGBP, HELQ, ST6GAL1,
MIX23, TRAIP, RHBDD1, ELOC, ALKBH8, PMAIP1, APOC1, LOC100506714, MBTD1, DDX59, TRMT6, DSCR8, C1orf116, ELAC2, INO80D, UBXN4, TXNRD3, RBM25, HAUS4, DHODH, TMEM59, AFG1L, CDH15, SLC25A16, QNG1,
TXNDC9, SLC68A1, TASOR2, MED21, RNF144A, QTMAN, ODF2, NAA35, SLC71A1, MIR4449, TRAP1, POLD1, USP8, ZNF180, TBCE, NELFA, CLIC4, LOC645166, PHRF1, SLC39A9, MRPS11, CIPC, MEIOB, MRTFB, RAB11FIP1,
STX16, ORAI2, LRPAP1, LOC100507634, RRP1, THADA, POLR1E, NDUFB1, HPCAL4, THAP6, AMACR, NCAM2, FBXO7, UBE4A, EFCAB12, CCDC88A, MAD2L1BP, PSAT1, BRCA1, ZNF573, RPS15, RPS27, ZNF776, SRP14, SMC1B,
SMC5, PDCL, SAR1B, LOC100509575, ACTN1, CDK17, ZNF251, AAGAB, MRPL44, PTEN, BDP1, CWC15, MIRLET7BHG, SUCLG1, ZWINT, DPY19L4, GOLGA1, HEATR5B, WDR24, VCL, BTBD9, NAAA, MIR1470, PIM1, SLC37A3,
ATG9A, NTHL1, GULP1, CDR2L, LOC100507466, LRRC8B, TDRD3, C1QBP, SNU13, ENTPD5, NUP62CL, ZNF771, KAT8, MELTF, EID1, CCDC43, POLDIP2, SPAG17, ZNF221, ELMOD2, CAPZA2, CRY1, GTF2H3, HIGD2A, ALDH1A2,
SLC35A4, MAK16, DMAC1, METTL3, PACS2, HTT-AS, COX6A1, ZNF669, SDR39U1, LOC283050, GIT2, APTX, ZNF527, TOP2A, TMEM14A, ZNF443, ZDHHC24, PTPRN2, METTL27, SLC45A2, OSTM1, SAP18, PNRC1, EMC2, GDA,
ZMAT3, TUSC2, ATRN, LINC00221, CNIH4, SESN1, TMEM43, DUSP23, COX20, NPRL3, MRPS10, PHKG2, ENTPD6, NBEAL2, PNPT1, LRRC36, ZNF594, ALKBH3, LOC100288069, AMER1, PINK1, LOH12CR2, GTF2A1, CYB561D1, SYCE2,
MMAA, ACACA, TOR1AIP2, RASAL2, UQCRB, IFT56, TMEM147, GANAB, SAAL1, EBP, SEC23B, NEIL3, ADIPOR1, RP2, KRTCAP2, ZEB1, TONSL, WASHC2C, MAGT1, CRLF3, UTP11, CWC25, STOML1, H2BC18, KIAA0586,
DCK, OAT, MAPRE3, TVP23B, TRAPPC5, ZNF300, NOC4L, SACK1G, POMGNT2, TYW1B, PAAF1, MTMR8, RNFT1, ZNF317, METTL25, VSIR, ULK3, ARPC3, SIKE1, TRAPPC12, ERLEC1, ZKSCAN8, FBXL2, ING4, ELP4,
LOC100131067, BBS1, MICALL2, SEC22A, HEATR5A, CCDC127, PNPO, RNF4, VEZT, WASHC5, DUSP11, IL18, CEP126, FRAT1, FAM229B, PSMG4, INO80B-WBP1, MAN1A1, MIR4687, USP2, DPH1, SAMD13, LHPP, ZNF749, RETSAT,
SYNJ1, ESCO1, CAPN5, BORCS6, ANP32E, ZNF14, TRAPPC10, WNK4, DNAJC30, PGBD1, USPL1, EXD2, PGM2, PPOX, ALG5, ATF7IP2, ADPRS, WASHC4, WDR83OS, SLC48A1, CAMSAP1, VPS4A, KIF15, CLIC2, SCLY,
LOC643387, RRP7A, MTM1, LSM10, KCMF1, SNRNP40, LOC100652770, CIAPIN1, ZBTB48, SCD, IPO7, LRATD1, RNU11, IPO13, HASPIN, ILK, RNU12, RAB3A, CXXC4, MPP1, CEP83, GOT1, ZXDC, RAD21-AS1, CAMK2A,
ASCC2, H2AC25, YBEY, TMEM170A, TMEM106C, LOC100130581, IRAK4, AGGF1, MRPL15, MTMR9, SRR, KPNA6, SLF1, ZC3H13, VMP1, CD2AP, CEP162, MTF2, MOGS, CZIB, BORCS5, ZCCHC3, TET2, COA6, TBC1D31,
ZBED8, GAK, TAF4B, UQCC6, PAFAH1B3, WDR53, FDFT1, RNU4ATAC, ZNF35, MED25, PPP6C, HOMER3, SETDB1, VPS53, CFAP68, SLC1A5, ADAMTS4, ARX, TTLL13, WBP1L, MARCHF7, ZNF169, PDIA3, PPIH, PDZD7,
ANKRD46, CDC50A, TBX1, GOLGA8B, AGPS, UBASH3A, RTN4IP1, SACK1D, POLR3H, NDUFAF7, GPR3, CTNNBL1, ZNF195, GLB1, ARG2, TJAP1, BNIP1, ELP5, SDAD1, DPY19L1, MSANTD2, APOOL, AP1G1, TNFRSF10A-DT, PDSS1,
NOP53, ZNF493, ZNF543, ERH, CDCA5, SSX6P, NUDT1, E2F1, POLE2, CRTC1, AQR, PIAS1, ACTR10, ETV3, DYRK3, DCBLD2, TXNDC12, TBC1D7, DENND4B, MIR3615, HAUS5, VTA1, PCGF6, ADAD2, PPID,
ZNF784, ECHDC1, HSD17B10, IFT38, GLUD2, KRT8, OSBPL3, GTSF1, OCRL, UBE4B, XPNPEP1, IGSF3, TMEM35B, SGO2, LSR, BMS1P4, BMP8A, UNG, FBXL12, TSFM, DNAJC11, RABGGTA, ABHD11, FCF1, R3HCC1,
PACRGL, ZNF267, GALNT5, USP30, LOC100128822, S100A13, SPMIP8, SYMPK, EFHC2, NME1, LRPPRC, DTL, DUS4L, ALKBH4, ATL3, DHFR, TRIM6-TRIM34, NT5DC1, BUD31, USP53, ATF6, CHAC2, LOC389705, ZNF552, HCFC2,
LANCL1, CSNK2A1, CRBN, NF1, H2BC4, ZNF564, MRAP2, ACTR3B, CA5B, ZNF451, FANCM, NOP14, LMCD1, NARS2, FBXW2, RICTOR, EFCAB11, RNF167, TMEM184C, YJU2, EIF3H, SAPCD2, SLC45A4, RABAC1, ZFR,
GPATCH8, MRPL39, ZNF709, NR6A1, SPOUT1, MTMR2, ATP6V1C1, XRCC6, ZNF791, CSAG1, ZNRF2P1, SMNDC1, CACUL1, ANP32A, BBOF1, CTHRC1, FEM1C, SYS1-DBNDD2, STARD3NL, QRICH1, AHSP, ATP6V1E1, SHQ1, POLD2, CCDC126,
SART3, TNS2, SNX9, LOC151174, RFX3, POLR2H, ESYT1, EMC6, FAHD2A, PAK4, LOC100506428, CBFA2T2, NOL8, UBLCP1, NOA1, PUS3, GNAI2, RABL3, CERCAM, TK1, TRMT5, ARHGAP4, PRELID3B, PPM1L, CDC26,
SEPTIN7, ZDHHC14, NCEH1, TUBB2A, RPF2, SPRED2, GLOD4, ARHGAP19, SVIP, PRSS21, CCDC51, LEF1, SLC26A6, ERF, CMC1, STX16-NPEPL1, CTTNBP2NL, CCT5, RND1, PPIE, MAGEH1, ANAPC4, COXFA4L3, ZNF226, IREB2,
TNPO1, PARL, LOC100130691, OGFOD3, KLF3, NGLY1, PDCD6, NDUFV3, RALB, RPRD1B, SLC43A1, NCAPG2, ARHGEF2, TMEM74B, TRIP6, CPNE8, NOM1, RPL18A, HOXB7, NDFIP1, PMVK, RAB33B, SHCBP1, MIR2110, WARS2,
RPS28, PISD, ZNF222, RBM48, MYL4, PGS1, CCDC87, MXI1, CLASRP, MMUT, GPR63, FGF14-IT1, SMG5, S1PR5, RBL1, ACP6, TSPAN15, AFAP1-AS1, XPA, DLGAP5, NDUFA8, EIF3G, TTC41P, IPPK, HILPDA,
LMLN, GNG3, ATP6V0A1, TMEM14C, BBS5, ADNP2, PKD2L2, DHX35, SMU1, ZDHHC6, INTS14, FTCDNL1, ID1, TTLL6, FBXO31, MTMR10, RMC1, GNB2, UBE2A, CSNK1G3, MRPL37, KDELR1, BNIP2, HNRNPH2, CSTPP1,
ZNF112, ATN1, NARS1, OSER1, ENKD1, LYRM7, PLPP6, KIF3A, POLR3E, PIP4P2, MRPL45, JAM3, ENOX2, PFN4, UBA52, NT5C2, ABCA11P, ACTL8, LOC100270746, TWF2, SYCP1, SEPTIN7P2, SCFD1, SNRK, C12orf60,
RFESD, SWSAP1, PMM1, ZFAND4, C19orf33, PTAR1, PDCD2, MTERF2, TNKS2, EXOC2, ZFAND5, MIR320A, RNF19A, JADE1, OPN3, MRPS31, KIF14, GDF2, ZNF766, ZNF37A, EFHC1, CDK5RAP1, HES1, NUB1, BUB1B,
ANKRD27, MIPEP, C1D, GGCX, NUP42, FLJ46257, PRR14L, NPHP3-AS1, RAB28, INTU, GBA1, POLR2B, BUD13, PTPN18, EFCAB13, KCTD5, DYNC1I2, MNX1-AS1, TEFM, TBL1XR1, OTUD6B, IFT140, PHETA1, IKZF4, RASAL1,
ATP6AP1, KIAA1143, PHOSPHO2-KLHL23, RAB3D, PIF1, TM7SF3, PEX26, ACTR1B, LOC388553, DPP3, ISL2, RELT, RGS10, THRAP3, ATE1, CEP57, PRH1-PRR4, RBM17, TSPAN13, CIP2A, NKAPP1, ZNF43, TMEM106B, BCKDK, NLE1,
PARP1, TRAF2, FAM114A2, SLC7A5P1, CT62, ALG14, POGZ, ZNF302, NLRP14, ZNF615, TMEM9, NFKBIZ, RALGPS1, CLNS1A, PCLAF, RUSC2, RPP38-DT, CLEC16A, UBA6, RUVBL1, PEX12, CLSPN, ZNF519, TBC1D25, DDX18,
PTPRJ, MAPKAP1, GUK1, MYO10, CAMLG, WDR83, DLG4, FLVCR1-DT, BIVM, EIF2B3, DNTTIP2, CDC27, ATP6V0C, ATG4C, DRC12, ZDHHC13, CCDC22, ETFB, SNORD1C, COPS4, VBP1, SPTLC1, KCNK5, ZNF257, ISOC2,
GBF1, NFKBIA, MIR4658, ZNF41, ZNF530, PPP3CC, PLEKHM3, LOC100293516, NUP188, VTRNA1-1, ZNF396, CHCHD10, STMN3, ZNF629, ZNF671, NSMCE3, IFRD2, DRG1, DOLK, ZNF501, QRSL1, MAVS, RAD21L1, TUSC3, ZNF408,
TCOF1, KLLN, NSUN7, RAP2C, ALDH4A1, KDM4C, NDUFA5, LOC643770, GLT8D1, INTS12, PRMT9, ZNF286A, PPP1R42, FMC1, TAF1B, MRPL14, UNC50, BLOC1S2, LSG1, RFC4, SERPINB9, FAM204A, TCTN2, LOC100507246, ITSN2,
GINS1, ZNF587, BAGE, B3GLCT, ZNF677, PGAP4, LIAS, RBM33, RPS8, DYNLT3, LOC254100, DHRS13, DORIP1, ERI3, MCM2, MAN2A2, NKX3-2, AP1AR, APBB2, CGB1, MTG2, FAM8A1, PPP2R5E, GRIK4, C18orf32,
SLC29A2, ARFIP1, KAT2B, BAGE3, HJV, HACD3, ALDH2, CAVIN1, STK38, CPSF7, MCPH1, ABRAXAS2, RNF26, ZC2HC1C, DNAJC25-GNG10, TOMM7, FBXO24, SLMO2-ATP5E, SUMO2, ARHGAP19-SLIT1, ZNF22, NAT9, ZNF337, DSTYK, PPWD1,
RECQL, NUP107, DLEU2, MIEF1, ZNF280A, RPN1, SMG8, SEPHS2, AIFM1, FH, TRIAP1, H2AC16, ZNF846, ME1, UNC45A, PIM3, ISG15, DDX47, ZNF441, NOL7, TRPC3, ORC3, MIR3928, TMEM94, CEP19,
MKRN2, LOC100505715, EME1, TTC33, MAP2K3, PSMA5, INIP, MRPL27, PSPH, KRIT1, LOC254128, RPUSD2, NAPA, SOD1, RLF, PRIM1, ZNF785, BET1, NDUFAF4, TULP3, UBE2F, ZBED5, BBS7, LATS2, CIMAP3,
BBX, BRME1, ZNF589, NOPCHAP1, MARCHF2, GLB1L, PPP1R3E, RPLP0P2, NOTCH2, ZNF777, PIGC, TMEM14B, LIN7C, MFAP1, COX6B1, SLC15A4, THNSL1, IQCB1, DNAJC1, ATG4B, PLEKHA8, TESC, VTRNA1-2, HSD17B12, SLC20A2,
GLG1, MPHOSPH8, PRPF6, ZNF883, EPB41, PGGT1B, RABEPK, USP45, ACTL6B, TENT2, P4HTM, TTC5, PSMC5, VPS72, INPP5B, FGFR1OP2, GPSM2, ERLIN2, HARS2, RRP7BP, HAUS2, ROMO1, INTS13, SAFB2, CAT,
TYW1, TMEM131, PLD1, MAD1L1, PMPCA, LOC730101, SPPL2B, YY1, SLC2A6, MRPL45P2, SC5D, TESMIN, INPP4A, MRPL20, ELMO2, FAM162A, RPS26, ZNF205, LOC100506844, IP6K2, SHF, SLC46A3, TGFB1, FIGNL1, GNAL,
ASNSD1, XRCC4, GANC, TMEM67, ZNF25, PPFIBP1, AKIP1, ZNF420, POR, DTX3L, ZNF284, ZNF426, ATG2B, UTP25, NCDN, ZW10, ENTREP3, MFSD1, DMAC2L, CFAP263, FASTKD3, SRP19, ZNF8, BTN2A2, YWHAG

Set: CHD2 K562 hg19
